# ACN

Organism: Homo sapiens
Source: Harmonizome dataset COSMIC Cell Line Gene Mutation Profiles
Set type: cell line
Association: gene-cell line associations by mutation of gene in cell line
Measurement: gene mutation by data aggregation

Genes (578):
FGG, ADORA3, PSG6, SECISBP2, SERPINB13, PKHD1, CHD6, EP400P1, CA3, ARC, FBN3, KAT6A, BCORL1, FBXO40, SRCAP, EMILIN2, EPRS1, SPTBN1, CTDP1, TLK1, ID3, OR2A14, SPANXN2, TNC, TTLL9,
ARFGEF3, MPHOSPH9, MUC12, CX3CR1, TIGIT, HS3ST5, DEFA3, UGT1A8, OR52R1, SV2C, FCSK, ITGAM, SLC26A8, ZNF254, SPTBN5, WFDC8, LONRF3, PTPRB, ANKDD1A, CFLAR, TRPC5, APBA2, RTP2, COL6A3, KDR,
RCN3, VIPR2, OCM2, ALPG, AHNAK2, TDRD6, PDXP, SNCAIP, OR5H1, IQCH, FAT3, PRAMEF2, MUC5B, KRIT1, ZNF548, NCOR1, PLOD3, FERMT1, MAP3K9, ERP29, TEKT3, TTLL8, SLC7A2, ADAMDEC1, SYNJ1,
PCOLCE2, CSDE1, ABCB11, COL4A6, KLF14, ECE2, TCHHL1, LMTK3, CNTN2, PDK1, DNAH1, AHDC1, TCERG1L, PTEN, PPFIA3, TRAM1L1, DCC, MYOM3, GHRH, CDK12, STRN4, ANKRD36C, ABCB10, ZCCHC24, FOXP4,
TMEM161B, MRPS5, ZNF280D, PHKB, FNBP1, NLRC5, SPIDR, ZRANB3, ASAP2, STAT4, OR10H3, CEP104, MTPAP, PRDM15, ACBD3, MAP3K5, NOD2, GALNS, PRR12, RPH3AL, FLNC, COLGALT1, STN1, IQSEC3, ZP2,
ZSCAN16, PCSK5, TTI1, SHROOM3, SLC47A1, PIK3CG, GH2, SRPRA, PORCN, EVC2, KCNJ12, ATP8A2, BTK, C8A, AEN, PADI4, LIG4, MTG1, SPTB, PCDHGA6, NPHP3, SCN8A, CHRD, TENM1, ZNF252P,
CSTF1, SFTPC, COL7A1, POLA1, BTD, LY86, ADAM17, RYR2, MUC5AC, ZNF251, TMEM42, SUN1, ABCG1, MXRA5, KRT82, CACNB2, CYP2J2, PPHLN1, SLC27A6, SRRM2, OR2M5, SCAI, RPE65, SZT2, MSH6,
DNAH2, EPS8L3, OR1A2, ROS1, DNAH6, RTF1, MASTL, NCKAP1L, NOSTRIN, KRT6A, HLA-B, ZNF546, ETV6, CDK4, LARGE1, TIMELESS, AOX1, NAT1, KLHL41, NRP2, IRS1, TAF5L, WDR90, RFX8, CFAP44,
LRP2, EPB41L4B, PLEKHH3, CD163L1, PASK, DSP, OR6F1, LEKR1, SCN4A, SYTL3, SSC4D, OR2AJ1, LRIG3, ARMC3, MTFR2, ZNF814, CCDC180, STAT6, SUPT6H, AMIGO2, NEURL4, GAS2L1, PER2, GPX6, PRDM14,
IGSF1, TLK2, OTOL1, GALR2, HCFC1, CERS1, MUC17, HHIP, EPHB6, LRIF1, OR6V1, VPS13C, KLHDC7A, HEPH, MDC1, SNTG2, PA2G4, TRIM42, TLR1, OTOG, NYNRIN, NLRP14, ATXN3, HERC3, OR8B3,
ZPLD1, COL11A1, RP1L1, ZMIZ1, FBP1, ZNF724, OR52E2, LYST, SSTR4, A2ML1, SYNE1, MB, MAOB, IARS1, MAPKBP1, SNX11, SLC2A10, KCNB2, FOXK2, RIC8B, PDE4DIP, CCDC148, GPATCH8, CFAP100, PTPN9,
DNAH5, DLGAP1, CENPF, COL4A2, BRWD3, CAVIN2, MUC16, ANKH, SORCS2, GAK, MCM5, CHD7, ZNF136, THSD4, ALDH4A1, ZC3H11A, SLC26A4, IREB2, RAB36, RAD17, LILRA1, CTSD, GSDMA, GPR12, CADPS,
BPIFB6, PRR14, METTL14, GNPDA2, CSMD2, PKHD1L1, TECTB, GABBR2, TACR1, TIAM2, RUNX1T1, APOB, WDR12, ZNF565, GRK7, NCR2, CRADD, TAOK3, SLC12A7, IZUMO1, TTC28, MUC4, VPS13B, RPS4X, TEX14,
MGAM, SLC17A3, ZFP37, LRRC53, F13A1, PNLDC1, PCDHA6, SLF1, CSMD1, OR1S2, UNC13C, HP1BP3, LGALS3BP, KCNH3, SCGB1A1, ATF4, OR5W2, GRIN3A, ZFP28, CPD, D2HGDH, XRN2, PPP1R26, CHEK2, ADAM7,
HTN1, DROSHA, BTF3L4, ANPEP, ASNSD1, SCFD1, SCUBE3, OR5B3, APOBEC3F, GLG1, EYS, DSE, ZFHX4, SLC45A1, OR13F1, YME1L1, CDH22, SCAF4, PAX6, KAT2A, FCGBP, MAP1A, ADIG, PEX14, DOT1L,
PHF12, SOHLH2, H2AZ1, B3GALT4, WEE2, CORT, ITGA5, P3H3, GYPA, ARFGEF2, HOXA9, DIXDC1, RAPGEF5, FRAS1, OSBPL6, DDX24, NFIL3, CAMTA1, SVIL, RTL3, HTR6, MDFI, ADAM28, EPHX3, TRPC3,
ABCA5, MYH11, SEMA4G, ZNF366, ZNF812P, PDE1A, DHCR24, RGS20, IFT172, FRG1BP, PXDN, CPSF4L, DNMT3B, CELSR3, DNAH10, ADAMTS18, SYN2, FBXO17, NLRP8, SEL1L, APC, PGLYRP2, ADGRE3, FBRSL1, NUP210L,
ADORA2A, DPYS, CDKL5, LAMA2, PPP1R13B, MYO3B, UBL4B, TTF2, MTBP, XIRP2, FAM178B, RAG1, POLE, UBQLNL, TTN, CLEC3A, TDRD12, ZNF669, CCDC33, CUL9, DPP6, SYT10, CDH23, NNT, TRAPPC10,
OTX1, SKOR1, XIRP1, BEND7, RTKN2, LRP5, PGM3, PRAMEF12, GMEB2, NLRX1, TPTE2, ADGRG4, POMC, CASKIN1, TACC2, MADD, SUN2, CHGB, MROH7, YY1AP1, SLC15A1, GALNT5, PRKAG1, NUMA1, OR52M1,
CRISP2, EML2, SCAND3, RAN, PDC, ETS2, SVEP1, HEPACAM2, TIAL1, PDHA2, CACNA1C, FRMPD1, MYO9B, ACP1, DENND4A, AKAP12, TOX4, FSD1, PTPRT, EPHA4, CCIN, STAG2, ZNF347, MCOLN2, RRM2B,
EBF2, ANXA6, TRPM3, PITPNM3, HERC1, KATNAL2, SLC2A7, CRTC3, ZFPM2, GLCE, CYP11B2, LYPD4, EPB41L3, DNAH8, ASPG, ALX1, TNRC18, ZNF99, FAM53A, USH2A, RASGEF1C, F10, ADRA1A, TPSD1, DNAAF4,
TXNRD1, WDR72, GZF1, PLEKHG4B, ST18, COL11A2, RAD50, NID2, IGF2R, GABRB1, CENPC, NRXN1, ENPEP, SPAM1, RFX6, OR5I1, F9, EXOC3L1, FGFR1, CACNA1H, KDM5B, OR52K2, ZNF558, ALPK2, ULK1,
USP54, PARN, ADAMTS5, BCAS1, SLC61A1, TCF4, ADAMTS15, CEMIP, ZNF662, TRAPPC5, ZNF326, NHSL1, ARSB, TP53, HRNR, KPNA1, SLC22A7, UNC79, ARHGAP11B, ODAD1, ABCA13, DYNLT2, ADGB, BRAF, CSMD3,
ACAD9, ADCY1, NFXL1
